Organism: Homo sapiens
Source: miEAA, GO Annotations indirect mature

microRNAs (34):
- hsa-miR-149-5p
- hsa-miR-3188
- hsa-miR-4650-3p
- hsa-let-7i-5p
- hsa-let-7g-5p
- hsa-miR-485-5p
- hsa-miR-193b-3p
- hsa-miR-2467-5p
- hsa-miR-4443
- hsa-miR-4500
- hsa-let-7e-5p
- hsa-miR-3927-3p
- hsa-miR-3975
- hsa-miR-4458
- hsa-let-7b-5p
- hsa-let-7f-5p
- hsa-miR-210-3p
- hsa-miR-6851-5p
- hsa-let-7c-5p
- hsa-miR-615-3p
- hsa-miR-6831-5p
- hsa-let-7a-5p
- hsa-miR-6884-5p
- hsa-miR-196a-5p
- hsa-miR-432-5p
- hsa-miR-6813-3p
- hsa-miR-3689d
- hsa-miR-98-5p
- hsa-miR-6515-5p
- hsa-miR-6815-3p
- hsa-miR-10a-5p
- hsa-miR-1287-3p
- hsa-miR-4773
- hsa-let-7d-5p

microRNA set: meiotic chromosome separation (GO:0051307)
